GO term: regulation of timing of catagen
Species: Sus scrofa
Database: Gene Ontology annotations
Description: Any process that modulates the frequency, rate or extent of timing of catagen, the regression phase of the hair cycle.
Identifier: GO:0051794
Parent terms: is a regulation of hair follicle maturation
Regulates: regulates catagen
Child terms with annotated genes: positive regulation of timing of catagen (2); negative regulation of timing of catagen (1)
Aspect: biological process
Evidence codes: ISS sequence or structural similarity

Genes annotated directly (1):
- TGFB2 (transforming growth factor beta 2): involved in, ISS

Further genes annotated to more specific terms (2):
CDH3, GAL
